GO term: lead ion transmembrane transporter activity
Species: Escherichia coli K-12
Database: Gene Ontology annotations
Description: Enables the transfer of lead (Pb) ions from one side of a membrane to the other.
Identifier: GO:0015094
Parent terms: is a metal ion transmembrane transporter activity
Aspect: molecular function
Evidence codes: IMP mutant phenotype

Genes annotated directly (1):
- zntA (Zn(2(+))/Cd(2(+))/Pb(2(+)) exporting P-type ATPase): enables, IMP PMID:9364914
